# inositol-1,3,4-trisphosphate 5-kinase activity

Organism: Sus scrofa
Source: Gene Ontology annotations
Aspect: molecular function
Evidence codes: IEA electronic annotation

Catalysis of the reaction: 1D-myo-inositol 1,3,4-trisphosphate + ATP = 1D-myo-inositol 1,3,4,5-tetrakisphosphate + ADP + H+.

Genes annotated directly (1):
- ITPK1 (inositol-tetrakisphosphate 1-kinase): enables, IEA

Identifier: GO:0052726
Synonyms: inositol 1,3,4-trisphosphate 5-kinase activity
Parent terms: is a inositol trisphosphate kinase activity
